Compound: WAY-297132
Species: Homo sapiens
Database: Probes & Drugs

Targets (9):
- RORC (RAR related orphan receptor C): biochemical pActivity 5.72
- LMNA (lamin A/C): biochemical pActivity 4.55
- DNAB: biochemical pActivity 4.36
- FTL (ferritin light chain): biochemical pActivity 4.6
- ALDH1A1 (aldehyde dehydrogenase 1 family member A1): biochemical pActivity 4.55
- RAD51 (RAD51 recombinase): biochemical pActivity 4.56
- KMT2A (lysine methyltransferase 2A): biochemical pActivity 4.55
- MAPT (microtubule associated protein tau): biochemical pActivity 4.72
- MEN1 (menin 1): biochemical pActivity 4.55
